Organism: Homo sapiens
Source: DisGeNET, all sources
Class: Disease or Syndrome

Score 0.3 or more (1):
- HNF1A (HNF1 homeobox A)

Score 0.1 to 0.3 (2):
- C12orf43 (chromosome 12 open reading frame 43)
- HNF1A-AS1 (HNF1A antisense RNA 1)

Score below 0.1, mostly text-mined (9):
HNF4A GCK TCF7 CREBBP GCG IGF1 PSMD9 TTR APOM

Disease: MATURITY-ONSET DIABETES OF THE YOUNG, TYPE 3 (disorder)
UMLS: C1838100
